GO term: positive regulation of pseudopodium assembly
Species: Macaca mulatta
Database: Gene Ontology annotations
Description: Any process that activates or increases the frequency, rate or extent of the assembly of pseudopodia.
Identifier: GO:0031274
Parent terms: is a regulation of pseudopodium assembly; is a positive regulation of plasma membrane bounded cell projection assembly
Regulates: positively regulates pseudopodium assembly
Aspect: biological process
Evidence codes: IBA biological aspect of ancestor; IEA electronic annotation; ISS sequence or structural similarity

Genes annotated directly (7):
- C7H15orf62 (chromosome 7 C15orf62 homolog): involved in, IBA
- CCL21 (C-C motif chemokine ligand 21): involved in, IEA
- CDC42 (cell division cycle 42): involved in, IEA
- CDC42EP1 (CDC42 effector protein 1): involved in, IBA; IEA
- CDC42EP3 (CDC42 effector protein 3): involved in, IBA
- CDC42EP4 (CDC42 effector protein 4): involved in, IBA; IEA
- F2RL1 (F2R like trypsin receptor 1): involved in, IEA; ISS
